Organism: Homo sapiens
Source: Enrichr library Rummagene transcription factors
Set type: gene sets mined from supplementary tables of open-access papers
Resource: https://rummagene.com/

Genes (242):
ACTN1, ACTN4, ADD3, ADGRE2, ADGRE5, AFF1, AKAP13, AKIRIN2, AKNA, AMZ2, ANKRD44, ANP32A, ANP32CP, APBB1IP, ARAP1, ARHGAP25, ARHGDIB, ARHGEF2, ARID1A, ATG16L2, ATP6V0C, B4GALT1, BAK1, BANP, BAX,
BAZ2A, BCL11A, BCL2L1, BCL3, BCL6, CAP1, CAPZB, CCDC12, CCDC69, CCDC88C, CCND3, CD74, CDC42SE2, CDK6, CELF2, CHST11, CLTC, CMTM7, CNOT6L, CPNE2, CRELD2, CRLF3, CXCR4, CXXC5, CYFIP2,
CYRIB, CYTH1, CYTIP, DAD1, DEF6, DNAJB12, DNMT3A, DUSP1, DYRK1A, EHD1, EIF1, ELF1, ERG, ERGIC1, ETS1, ETV6, FAM107B, FAM117A, FAM78A, FBXL5, FCHSD2, FLI1, FMNL1, FNBP1, FNDC3B,
FOXO3, FOXP1, FYB1, GAB1, GATAD2A, GLIPR2, GNAI2, GPR132, GRB2, GRK2, HDAC4, HDAC7, HEXIM1, HIP1, HIVEP2, HIVEP3, HK2, HNRNPF, HNRNPUL1, ICAM2, IER2, IKZF1, INPP4A, INPP5D, IQSEC1,
IRF2BP2, ITM2B, JMJD1C, KDM6B, LAPTM5, LASP1, LCP1, LCP2, LHFPL2, LIMK2, LITAF, LPIN2, LRCH1, LRRFIP1, MACF1, MAML2, MAP2K3, MAPRE2, MBD6, MBP, MDM4, MED29, MEF2D, MIDEAS, MNDA,
MNT, MOB3A, MTIF3, MYH9, MYO18A, N4BP2L1, NAGK, NLRC5, NR1D1, OGDH, P2RX1, PAG1, PBX3, PCBP1, PDE4B, PICALM, PIK3AP1, PIK3R1, PIK3R5, PLCG2, PLEK, PPP1R16B, PPP1R37, PPP2R5C, PPP3CC,
PRDM2, PREX1, PRKCH, PRKCQ, PRR5L, PSMA6, PTK2B, PTMA, PTP4A2, PTPRE, PTPRJ, PYHIN1, RAB1A, RAB27A, RAC2, RAD51B, RAI1, RAPGEF1, RARA, RASSF2, RASSF3, RASSF5, RCSD1, REL, RELT,
RHBDF2, RHOG, RHOH, RIN3, RIPOR2, RNASET2, RPS6KA1, RREB1, S100A11, SAMSN1, SARAF, SASH3, SATB1, SDE2, SEMA4D, SH2B3, SH3BP2, SKI, SLC2A1, SLC44A2, SMAP2, SNRK, SORL1, SPATA13, SPTBN1,
ST3GAL1, STIM1, STK10, STK17B, STK4, STT3B, SUSD6, TBC1D10A, TBC1D2B, TGFBR1, TGFBR2, TK2, TMEM131L, TMSB4X, TNFAIP8, TNFRSF1A, TPM4, TRA2B, TRABD, TRANK1, TRIM14, TRIM8, TSPAN14, TTC7A, UBAC2,
UTRN, UXS1, VANGL2, VPS37B, WDFY4, WIPF1, XPO6, ZBTB7A, ZC3H4, ZC3HAV1, ZCCHC7, ZEB2, ZHX2, ZMIZ1, ZMYND8, ZNF217, ZNF267

Set: PMC9288051-13046 2022 2428 MOESM6 ESM.xlsx-Super Enhancers In B-ALL1-OVERLAP GENES KMT2A
Study: PMC9288051
